Gene list: Alkhumra hemorrhagic fever virus PreM protein
Species: Homo sapiens
Database: Enrichr library Virus-Host PPI P-HIPSTer 2020
Set type: human proteins that interact, or are predicted to interact, with a virus or viral protein
Resource: http://phipster.org/

Genes (34):
- UBC (ubiquitin C)
- RPRD1B (regulation of nuclear pre-mRNA domain containing 1B)
- APP (amyloid beta precursor protein)
- YWHAE (tyrosine 3-monooxygenase/tryptophan 5-monooxygenase activation protein epsilon)
- APC (APC regulator of Wnt signaling pathway)
- YWHAZ (tyrosine 3-monooxygenase/tryptophan 5-monooxygenase activation protein zeta)
- SRC (SRC proto-oncogene, non-receptor tyrosine kinase)
- YWHAG (tyrosine 3-monooxygenase/tryptophan 5-monooxygenase activation protein gamma)
- MTSS2 (MTSS I-BAR domain containing 2)
- ATM (ATM serine/threonine kinase)
- EP300 (EP300 lysine acetyltransferase)
- ITGA4 (integrin subunit alpha 4)
- SPTAN1 (spectrin alpha, non-erythrocytic 1)
- GRB2 (growth factor receptor bound protein 2)
- PIK3R3 (phosphoinositide-3-kinase regulatory subunit 3)
- UBD (ubiquitin like modifier D)
- SFN (stratifin)
- CD8A (CD8 subunit alpha)
- RAD23B (RAD23 nucleotide excision repair protein B)
- MARVELD2 (MARVEL domain containing 2)
- YWHAQ (tyrosine 3-monooxygenase/tryptophan 5-monooxygenase activation protein theta)
- IQCF5 (IQ motif containing F5)
- HBQ1 (hemoglobin subunit theta 1)
- STAT3 (signal transducer and activator of transcription 3)
- STAT1 (signal transducer and activator of transcription 1)
- YWHAH (tyrosine 3-monooxygenase/tryptophan 5-monooxygenase activation protein eta)
- DNM1 (dynamin 1)
- HBM (hemoglobin subunit mu)
- HSPA5 (heat shock protein family A (Hsp70) member 5)
- PFDN1 (prefoldin subunit 1)
- YWHAB (tyrosine 3-monooxygenase/tryptophan 5-monooxygenase activation protein beta)
- MAFG (MAF bZIP transcription factor G)
- ARHGEF4 (Rho guanine nucleotide exchange factor 4)
- BAG3 (BAG cochaperone 3)
